Organism: Macaca mulatta
Source: Gene Ontology annotations
Aspect: molecular function
Evidence codes: IBA biological aspect of ancestor; IEA electronic annotation

Genes annotated directly (1):
- ATE1 (arginyltransferase 1): enables, IEA; IBA

GO term: arginyl-tRNA--protein transferase activity
Catalysis of the reaction: an N-terminal L-alpha-aminoacyl-[protein] + L-arginyl-tRNA(Arg) = H+ + N-terminal L-arginyl-L-amino acid-[protein] + tRNA(Arg).
Identifier: GO:0004057
Synonyms: arginyl-tRNA protein transferase activity
Parent terms: is a aminoacyltransferase activity; is a catalytic activity, acting on a protein; is a catalytic activity, acting on a tRNA
